# positive regulation of synapse structural plasticity

Organism: Rattus norvegicus
Source: Gene Ontology annotations
Aspect: biological process
Evidence codes: IMP mutant phenotype; ISO sequence orthology; ISS sequence or structural similarity

Any process that activates, maintains or increases the frequency, rate or extent of synaptic structural plasticity.

Genes annotated directly (4):
- Camk1 (calcium/calmodulin-dependent protein kinase I): involved in, ISS; ISO
- Cdc42 (cell division cycle 42): involved in, IMP PMID:21423166
- Frmpd4 (FERM and PDZ domain containing 4): involved in, ISO
- Shank3 (SH3 and multiple ankyrin repeat domains 3): involved in, ISS; ISO

Identifier: GO:0051835
Synonyms: up regulation of synapse structural plasticity; up-regulation of synapse structural plasticity; upregulation of synapse structural plasticity
Parent terms: is a positive regulation of cellular component organization; is a regulation of synapse structural plasticity
